Metastasis-suppressor KiSS-1 (KISS1)
Therapeutic Target Database, clinical trial target

Gene: KISS1
Synonyms: KiSS-1; KISS1
Function: Metastasis suppressor protein in malignant melanomas and in some breast cancers. May regulate events downstream of cell- matrix adhesion, perhaps involving cytoskeletal reorganization. Generates a C-terminally amidated peptide, metastin which functions as the endogenous ligand of the G-protein coupled receptor GPR54. Activation of the receptor inhibits cell proliferation and cell migration, key characteristics of tumor metastasis. Kp-10 is a decapeptide derived from the primary translation product, isolated in conditioned medium of first trimester trophoblast. Kp-10, but not other kisspeptins, increased intracellular Ca(2+) levels in isolated first trimester trophoblasts. Kp-10 is a paracrine/endocrine regulator in fine- tuning trophoblast invasion generated by the trophoblast itself. The receptor is also essential for normal gonadotropin-released hormone physiology and for puberty. The hypothalamic KiSS1/GPR54 system is a pivotal factor in central regulation of the gonadotropic axis at puberty and in adulthood.

Drugs by highest clinical status
Phase 2: TAK-448 (modulator)
